GO term: regulation of heterochromatin formation
Species: Schizosaccharomyces pombe
Database: Gene Ontology annotations
Description: Any process that modulates the frequency, rate, extent or location of heterochromatin formation.
Identifier: GO:0031445
Synonyms: regulation of heterochromatin assembly
Parent terms: is a regulation of gene expression; is a regulation of heterochromatin organization
Regulates: regulates heterochromatin formation
Child terms with annotated genes: regulation of regulatory ncRNA-mediated heterochromatin formation (2); negative regulation of heterochromatin formation (6); positive regulation of heterochromatin formation (4); regulation of rDNA heterochromatin formation (5); regulation of pericentric heterochromatin formation (3); regulation of silent mating-type cassette heterochromatin formation (3); regulation of siRNA-independent facultative heterochromatin formation (5)
Aspect: biological process
Evidence codes: IMP mutant phenotype

Genes annotated directly (2):
- dri1 (RNA-binding protein involved in heterochromatin assembly Dri1): involved in, IMP PMID:33693625
- rbm10 (RNA-binding protein): involved in, IMP PMID:33468217

Further genes annotated to more specific terms (15):
- gad8 (serine/threonine protein kinase (AGC family) Gad8)
- tor1 (TORC2 serine/threonine protein kinase Tor1)
- ssu72 (RNA polymerase II CTD phosphatase Ssu72)
- sty1 (mitogen-activated protein kinase Sty1)
- eri1 (double-strand siRNA ribonuclease Eri1)
- cbp1 (ARS-binding protein Cbp1)
- erh1 (protein erh1)
- mst1 (histone acetyltransferase, KAT5 family Mst1)
- swd22 (Set1C-histone-H3K4 methyltransferase complex subunit Swd2)
- epe1 (Jmjc domain-containing protein Epe1)
- cti6 (Rpd3L histone deacetylase complex PHD finger subunit Cti6)
- mmi1 (YTH family RNA-binding protein Mmi1)
- wis1 (mitogen-activated protein kinase kinase Wis1)
- tor2 (TORC1 serine/threonine protein kinase Tor2)
- ckb1 (CK2 family regulatory subunit Ckb1)
